Organism: Homo sapiens
Source: ChEA3, literature ChIP-seq library
Content: genes bound by the factor in one published ChIP-seq study

Putative targets (641):
KRT18, FHIT, ANKRD13C, CYP1A1, TPRG1, TEAD1, CLEC14A, LIN7A, RFC3, DRD1, RBM5, CDH6, SLC17A5, ALDH1A3, SLC1A7, ZBTB38, PIK3C2B, TTC3, MAGEB2, LMO7, RASGRF2, TLE3, ARHGAP21, SLC7A5, WDSUB1,
CEACAM6, HS6ST3, HAAO, IL1R2, CDKN2B-AS1, CABLES1, FXR1, NNT, TRAFD1, OGDH, ASCC2, TPCN1, CACNA1D, PADI1, TTLL7, IGF1R, RERG, GNA14, DCAF7, TMEM123, NFE2L1, TMEM120B, LHFPL2, RCC2, TNS1,
ADGRG7, NAXD, RUNX1, NCKAP5, GPR45, MRPS22, SNAR-E, ID4, ABLIM3, ITPK1, P3H4, ST3GAL1, ZWINT, GLDN, ATXN7L1, TTC39B, CUX1, PLPP7, IL1RAPL2, ACKR3, PPP1R2, MYOF, KCNC2, HEBP1, PERP,
PHF14, SLC9A7, YPEL2, FAT2, SUMO1P1, ENTPD3, ARL4C, C1QTNF9B, ARHGAP24, CDH12, WNT9A, PAK2, ARID2, CNTNAP4, TENM2, SH3RF2, IQCH, BCOR, RAB5C, GDF15, MREG, MAP10, LRP1B, GLG1, NEDD9,
FER1L6, TMTC2, LIMA1, GSE1, BEND5, FSIP1, PRKAG2, SPAG16, MSI2, SYPL1, YEATS2, ATXN1, CYP1B1, JARID2, KIF5C, PNPLA7, PIK3R1, NRIP1, BRD7, TENM4, STRIP2, NTN4, CD99L2, EYS, IQCJ,
CSNK1G3, ONECUT1, SOD3, SLC39A11, FIGN, EDC3, TCEANC, PTGDR, SMAD6, ZNRF1, KRT5, PLAAT2, SLC38A2, RPTOR, UACA, GRIA2, ATP8A2, FBXW8, SBK2, LRP5, PAX5, FSCB, VMP1, TSKU, KLHDC4,
LYZL2, THRB, TMEM45B, LRRC69, KCNV1, PHLDA1, EEIG1, CHD2, CRB2, CHST11, PLA2G6, NCOA3, TGFBI, TAOK1, TSNARE1, CDYL2, SPG7, PIEZO2, PA2G4P4, WLS, DEPTOR, KNTC1, SSTR1, LYZL1, RIPOR3,
VIPR1, FOSL2, PLEC, SHH, JMY, ROBO1, WFDC1, POU2F3, PLEKHF1, GULP1, FRMD5, MKX, SNX25, OSR1, PREX1, RPRM, NAIF1, GRB14, MED13L, MIAT, KCTD8, XIAP, FBLN2, ATP4B, BOD1,
KRT81, LYPD6B, BCORL1, COX6C, NCCRP1, ERCC6, KIAA1549, PRKCH, MEIS1, ADGRL2, BRWD1, SUPT16H, CDH4, FANCC, UBC, FLVCR2, MYO18B, SOS1, BLTP3A, DNAJC1, SGPP1, BZW2, CLMN, MCEE, TAX1BP1,
PITPNM2, TNS3, KRT31, LEF1, TRAM1, MIR181A1, SIPA1L3, MEF2A, EBF1, MRPS9, PSPC1, IL6, NR2F2, AUTS2, SOCS2, SLC44A1, GPATCH2, ANO4, TEKT5, ATP9A, KCNF1, APBB2, EYA2, PISD, GSTP1,
MYO16, RPL3, TCF25, FOXN3, USP24, GSTM3, EVL, NRP1, PARP4, SLC44A2, RRS1, PHACTR1, PDE8B, SEMA3C, IGFBP5, PRELID2, NYAP2, POU3F4, SH2D4B, CEMIP, THADA, MBP, TFAP2C, ABHD17C, NRCAM,
ASB7, MS4A7, SSBP2, LGR4, PRPS1, MID1IP1, MIR21, TRIO, USP3, CELSR1, KCNU1, EPHA4, TXN2, RECQL5, LRIG3, WDFY2, HES1, CCNJL, DAB2, SNX29, SEMA3B, SPTBN1, RAD23B, MSX2, PDZRN3,
KATNIP, SNTG1, ABCA4, DSCAM, OBSL1, CDKAL1, PRRC2B, MACROD2, CIBAR2, DST, DNMBP, PRDM15, SLC16A14, CTPS2, LEO1, DIRC3, FGD5, VSTM2A, PSG10P, SYT12, SLCO4C1, NPBWR2, TNP1, CEP112, CD180,
DISC1, E2F6, OR13H1, EDIL3, SIPA1L2, NUP35, EDN1, SORL1, FBXW7, AMN1, FREM2, ABHD12B, HLCS, HEY2, ESR1, CDX2, MAPKAP1, NBEA, ZKSCAN1, COQ4, MEAK7, TRIM55, CCR7, FGD2, TUFT1,
TTC39A, CRISPLD2, SV2B, DNAJB9, NFE2L2, INPP5F, RND3, ABCC4, HECW2, ADGRF1, ARL5B, RNGTT, MPDZ, BMPR2, SUSD1, FRMD4A, PXDNL, PCBP3, SLC25A17, NRSN1, BPIFA4P, IKZF3, SHC4, A4GALT, HSF2BP,
SLC1A2, BCL2, N4BP3, FBXO31, PTPN1, RAB9BP1, SPDEF, CYP1A2, ERC2, SHISA7, ANKRD29, RARRES1, RAB4A, MIR146A, ANO1, TMEM97, MPHOSPH6, PTPRJ, BASP1, LEPR, NUDT7, DNPEP, FAM178B, SLC1A3, KLF4,
ARHGEF10, SRGAP1, CD7, PTPRN2, CHN2, ADAM12, CDKL4, CTNNA1, LINC01000, KCNJ6, SLC16A7, ACOXL, FN1, ABHD2, KRR1, MAP3K7, PYGL, PPARG, CST5, SLC5A6, ADAMTS9, SYK, CALR3, P2RY6, MLPH,
FAM174B, RFX8, GRIK2, RIPOR2, TMEM165, FNDC3B, WASL, CITED2, RNF182, F8A1, NALF1, SPIRE2, ELF3, TFAP2A, INSIG1, RUNX2, TBC1D22A, ADD2, TLE1, DLL1, EEIG2, DHRS2, TXNRD1, SHROOM3, METAP1D,
SEMA3F, RASSF8, GPAT3, SUPT3H, TLN2, ODC1, ICOSLG, DDIT4, TFF1, TRPS1, GPX3, DICER1, BARX1, STC2, PARD6B, CALM2, SULF2, SNX12, GRM4, HCRTR2, ELF4, MIR802, EML6, EFEMP1, BMF,
SSTR4, FAM120B, SPAG17, PSG6, DNAH5, MYO3B, DNMT3L, HEY1, CNBD1, PCLO, NR4A2, VAC14, SPIRE1, WIZ, ALDH3B2, NCOA2, OTULINL, MCHR2, SPIDR, CCDC74A, OSCP1, WFDC10B, IL6R, UBE2G2, MYL10,
OR8S1, DNAJB6, PVT1, TESK2, S100A4, TBC1D8, KLF12, CPXM2, FGF3, RFLNA, IGSF3, GAPVD1, IMMP2L, SYT10, GRHL2, AGR3, TES, FBXO21, RAB10, ADK, DHCR7, AP4E1, ENPP1, FGFR2, PLEKHA7,
RARA, ATP1B1, KCNB2, NFX1, PDXK, TMEM150C, SYNJ2, DPY19L1, BCL6, TTC23L, ST8SIA4, EFR3B, SPATS2L, FOXN4, MFSD6, DYNC1LI1, POLR3GL, SLC4A3, NBPF1, VPS13D, PTPN21, CPEB4, STAU2, WIPF1, LRFN5,
LSM3, PLEK2, HDAC5, COL26A1, STARD13, SIDT1, MDM4, P2RY2, WDFY4, MIR548A3, DEGS1, KCNK2, AHDC1, SLC27A2, NR3C1, SOX2-OT, TENM1, UMODL1, ZNF608, SUGT1P1, JDP2, NSUN6, SEC61B, PRDM1, GPC6,
SRSF6, DNM3, EHD4, CBX5, ADAMTSL3, CDK15, RIN2, PABPC3, GRHL1, MIR135A2, INHBB, ZCCHC8, SI, PITPNC1, RAI14, NOVA1, ZNF662, NHSL1, ATP8B4, EFNA5, SLCO2A1, NECAB1, COL18A1, NPEPPS, RAPGEF1,
CT62, COTL1, CCND1, ASAP1, CHURC1, MB, ITGB6, FBP1, CWH43, FTO, CEMIP2, AREG, FOXP1, KSR1, TCF7L2, MCHR1, SLC30A1, ZNF302, NAALADL2, PEDS1, LRRC4C, FAM151B, SLC3A1, ALS2CL, PROK2,
SRPK2, TMEM161B, PGS1, SAMD12, LDLRAD1, FOS, EGFR, TSHZ2, DLG2, ALDH1L1, MFSD1, FAM153CP, BCAS3, LRATD2, MRPS28, RBPJ

Experiment (factor, PMID, method, cell type, species): AHR 22903824 CHIPSEQ MCF7 HUMAN
